GO term: negative regulation of intrinsic apoptotic signaling pathway by p53 class mediator
Species: Gallus gallus
Database: Gene Ontology annotations
Description: Any process that stops, prevents or reduces the frequency, rate or extent of intrinsic apoptotic signaling pathway by p53 class mediator.
Identifier: GO:1902254
Synonyms: down regulation of intrinsic apoptotic signaling pathway by p53 class mediator; down regulation of intrinsic apoptotic signaling pathway by signal transduction by p53 class mediator; down-regulation of intrinsic apoptotic signaling pathway by p53 class mediator; down-regulation of intrinsic apoptotic signaling pathway by signal transduction by p53 class mediator; downregulation of intrinsic apoptotic signaling pathway by p53 class mediator; downregulation of intrinsic apoptotic signaling pathway by signal transduction by p53 class mediator
Parent terms: is a negative regulation of signal transduction by p53 class mediator; is a regulation of intrinsic apoptotic signaling pathway by p53 class mediator; is a negative regulation of intrinsic apoptotic signaling pathway
Regulates: negatively regulates intrinsic apoptotic signaling pathway by p53 class mediator
Child terms with annotated genes: negative regulation of intrinsic apoptotic signaling pathway in response to DNA damage by p53 class mediator (7)
Aspect: biological process
Evidence codes: IBA biological aspect of ancestor; IEA electronic annotation

Genes annotated directly (4):
- KDM1A (lysine demethylase 1A): involved in, IEA
- MDM2 (MDM2 proto-oncogene): involved in, IBA; IEA
- PARK2 (parkin RBR E3 ubiquitin protein ligase): involved in, IEA
- PPEF1 (protein phosphatase with EF-hand domain 1): involved in, IEA

Further genes annotated to more specific terms (6):
MIF CD74 TRIAP1 SIRT1 ATAD5 ZNF385A
